Organism: Homo sapiens
Source: KEA3, PIPs library
Content: binding partners predicted by PIPs

Interacting proteins (48):
ABL1, ABL2, CBL, CRKL, CTTN, FLT1, FNBP1, FYN, GRAP, GRB10, GRB2, GRB7, HCK, HCLS1, INSR, ITK, JAK2, KDR, KLK3, LYN, MATK, NCK1, NCK2, PDGFRA, PDGFRB,
PIK3R2, PTK2, PTK2B, PTK6, PTPN6, RASA1, SH2B3, SH2D2A, SLA2, SOCS1, SOCS3, SRC, STAM2, STAT1, STAT3, STAT5A, STAT5B, SYNGAP1, TEC, VEGFD, WAS, WASL, WIPF1

Kinase: YES1 (YES proto-oncogene 1, Src family tyrosine kinase)
